CDK7 (cyclin dependent kinase 7)
Homo sapiens, KEA3, STRING.bind library

Content: physical partners from STRING

Interacting proteins (249):
PTCD1 NABP2 TAF1 TBPL1 CCNQ POLR3A NELFCD UBXN7 RARA SUPT6H POU2F1 GTF2E1 TAF7 ZC3H8 RPRD2 CDK5 RFC1 RAD23A INTS9 ELL XAB2 TTF1 CUL4B CCNA2 PHAX
CCNB2 BIVM-ERCC5 DDB2 ELOA GTF2E2 CCNK SUPT5H POLD3 POLR2I A2M POLR1F SP1 SKIC8 CCNE2 RFC5 CCNT1 CDK6 INTS1 GNB5 CCNE1 MNAT1 TAF4 TAF1L RFC4 TAF10
SNAPC5 POLR2E ERCC6L2 BCCIP ELOA2 MLLT1 POU2F2 SUPT16H HMGN1 PAF1 SFN TBPL2 MMS19 POLE4 CDK8 NCBP1 INTS6 EP300 CETN2 ZNF830 ATP2B4 MLLT3 RNGTT KDM6B GTF2B
TAF5 GEN1 CDK3 POLD2 UBB ELL3 ELOA3DP INTS11 KDM6A TAF1A CDK4 GTF2H1 SNAPC2 CDC73 ELOB SSRP1 ELOC POLE2 CUL4A PCNA TAF1C POLR2C GTF2H3 TAF1B A1BG-AS1
RTF1 XPA POLR1C POLR3H POLE INTS4 TEN1-CDK3 LEO1 CCND1 GTF2H2C ICE1 ERCC6 RBX1 CNPPD1 TAF15 AFF4 CCND3 CTDP1 ERCC5 NELFB CCNY POLR1B TAF3 INTS3 PARP1
RPRD1B POLD4 DDX11 POLR3B CCNC INTS14 GTF2A2 GTF2H4 NR5A1 RPA1 AR CCNL1 IWS1 ERCC2 UVSSA RPRD1A DUSP11 TAF9B NELFE ERCC8 INTS10 USP7 POLR1H CCNB1 CCND2
TAF2 VDR POLR2J3 RFC2 POLE3 UBA52 CDKN1A INTS8 POLD1 CTR9 DDB1 TAF11 POLR2K TCEA1 POLR1G UBTF FAAP24 POLR2H NCBP2 GTF2A1 INTS5 RAD23B UBC ELOA3P CAVIN1
SNAPC1 POLR2J ZNF143 INTS12 SNAPC4 RTEL1 CDK2 ERCC4 TAF8 NABP1 CDK12 RPA2 FEN1 SNAPC3 CDK9 POLR2L TAF1D GTF2F2 TCEA2 XPC CDK13 GTF2F1 PARP2 CCNA1 CCNT2
GTF2H2 POLR2D ERCC1 EAF2 GTF2H5 BRIP1 ICE2 TAF7L POLR1E TBP NELFA TAF6 CDK14 CCNL2 POLR2B CDK1 RPAP2 ERCC3 RRN3 RNMT TAF13 POLK AQR SETX PRPF19
POLR2F TAF12 RFC3 HINT1 PPIE MASP1 CDKN2D EAF1 POLR1A TAF4B SUPT4H1 CCNH CKS2 INTS7 POLR2G ELL2 RPS27A INTS2 SRRT POLR1D RPA3 CKS1B POLR2A INTS13
